Gene set: Microglial Cell Hippocampus Mouse
Species: Mus musculus
Database: Enrichr library CellMarker 2024
Set type: marker genes of a cell type
Resource: http://bio-bigdata.hrbmu.edu.cn/CellMarker/

Genes (31):
Apoe Arpc1b C1qa C1qc Cd68 Cd74 Clec7a Csf1r Cst7 Ctss Cx3cr1 Fcgr2b Hif1a Ifit2 Ifit3 Irf5 Irf7 Irf8 Itgam Mcm2 Mpeg1 P2ry12 Rab3il1 Spp1 Siglec1
Tgfbr1 Tmem119 Top2a Lcp1 Trem2 Tyrobp
